# medium-chain fatty acid omega-hydroxylase activity

Organism: Rattus norvegicus
Source: Gene Ontology annotations
Aspect: molecular function
Evidence codes: IDA direct assay; IEA electronic annotation; ISO sequence orthology

Catalysis of the reaction: an omega-methyl-medium-chain fatty acid + O2 + reduced [NADPH--hemoprotein reductase] = an omega-hydroxy-medium-chain fatty acid + H+ + H2O + oxidized [NADPH--hemoprotein reductase]. A medium-chain fatty acid has an aliphatic tail containing 6 to 12 carbons.

Genes annotated directly (2):
- Cyp4a1 (cytochrome P450, family 4, subfamily a, polypeptide 1): enables, IEA; ISO
- Cyp4b1 (cytochrome P450, family 4, subfamily b, polypeptide 1): enables, IDA PMID:2229008; IEA; ISO

Genes annotated directly: enables, IEA (5):
- Cyp4a2 (cytochrome P450, family 4, subfamily a, polypeptide 2)
- Cyp4a2l1 (cytochrome P450, family 4, subfamily a, polypeptide 2 like 1)
- Cyp4a3 (cytochrome P450, family 4, subfamily a, polypeptide 3)
- Cyp4a8 (cytochrome P450, family 4, subfamily a, polypeptide 8)
- Cyp4v3 (cytochrome P450, family 4, subfamily v, polypeptide 3)

Identifier: GO:0140981
Parent terms: is a fatty acid omega-hydroxylase activity
